spliceosomal snRNP assembly
Nakaseomyces glabratus CBS 138, Gene Ontology annotations

The aggregation, arrangement and bonding together of one or more snRNA and multiple protein components to form a ribonucleoprotein complex that is involved in formation of the spliceosome.

Identifier: GO:0000387
Parent terms: is a protein-RNA complex assembly; part of mRNA splicing, via spliceosome
Child terms with annotated genes: spliceosomal tri-snRNP complex assembly (1)
Aspect: biological process
Evidence codes: IEA electronic annotation

Genes annotated directly: acts upstream of or within, IEA (5):
- CAGL0I00528g
- CAGL0M04631g
- CAGL0G09933g
- CAGL0D02150g
- CAGL0D01628g

Further genes annotated to more specific terms (1):
- CAGL0G03025g
